# mnng

Organism: Homo sapiens
Source: Harmonizome dataset GeneRIF Biological Term Annotations
Set type: biological term
Association: gene-biological term associations from literature-supported statements describing functions of genes
Measurement: association by literature curation

Genes (8):
- ATR (ATR checkpoint kinase)
- CDKN1A (cyclin dependent kinase inhibitor 1A)
- DTL (denticleless E3 ubiquitin protein ligase adapter)
- EGFR (epidermal growth factor receptor)
- HSPA5 (heat shock protein family A (Hsp70) member 5)
- MSH2 (mutS homolog 2)
- PARP1 (poly(ADP-ribose) polymerase 1)
- TP53 (tumor protein p53)
